# positive regulation of organ growth

Organism: Canis lupus familiaris
Source: Gene Ontology annotations
Aspect: biological process
Evidence codes: IEA electronic annotation

Any process that activates or increases the frequency, rate or extent of growth of an organ of an organism.

Genes annotated directly (1):
- SMO (smoothened, frizzled class receptor): involved in, IEA

Further genes annotated to more specific terms (11):
- PROX1 (prospero homeobox 1)
- YAP1 (Yes1 associated transcriptional regulator)
- TBX2 (T-box transcription factor 2)
- ERBB4 (erb-b2 receptor tyrosine kinase 4)
- EDN1 (endothelin 1)
- BMPR1A (bone morphogenetic protein receptor type 1A)
- BMP10 (bone morphogenetic protein 10)
- NOTCH1 (notch receptor 1)
- ACACB (acetyl-CoA carboxylase beta)
- TBX20 (T-box transcription factor 20)
- ZFPM2 (zinc finger protein, FOG family member 2)

Identifier: GO:0046622
Parent terms: is a regulation of organ growth; is a positive regulation of developmental growth; is a positive regulation of multicellular organismal process
Regulates: positively regulates organ growth
Child terms with annotated genes: positive regulation of heart growth (11)
